Organism: Nakaseomyces glabratus CBS 138
Source: Gene Ontology annotations
Aspect: molecular function
Evidence codes: IEA electronic annotation

Genes annotated directly (1):
- CAGL0M11484g: enables, IEA

GO term: shikimate kinase activity
Catalysis of the reaction: ATP + shikimate = 3-phosphoshikimate + ADP + 2 H+.
Identifier: GO:0004765
Parent terms: is a kinase activity; is a phosphotransferase activity, alcohol group as acceptor
